proteoglycan sulfotransferase activity
Canis lupus familiaris, Gene Ontology annotations

Catalysis of the reaction: 3'-phosphoadenosine 5'-phosphosulfate + proteoglycan = adenosine 3',5'-bisphosphate + proteoglycan sulfate. A proteoglycan is a glycoprotein whose carbohydrate units are glycosaminoglycans.

Identifier: GO:0050698
Synonyms: proteoglycan sulphotransferase activity
Parent terms: is a sulfotransferase activity
Child terms with annotated genes: chondroitin sulfotransferase activity (4); heparan sulfate sulfotransferase activity (15); keratan sulfotransferase activity (3); dermatan sulfotransferase activity (4)
Aspect: molecular function
Evidence codes: IEA electronic annotation

Genes annotated directly (1):
- CHST3 (carbohydrate sulfotransferase 3): enables, IEA

Further genes annotated to more specific terms (22):
A0A8I3N4W9 A0A8I3N8V1 CHST1 CHST11 CHST13 CHST7 CHST8 CHST9 HS2ST1 HS3ST1 HS3ST2 HS3ST3A1 HS3ST5 HS3ST6 HS6ST1 HS6ST2 LOC489516 LOC489707 NDST1 NDST2 NDST3 NDST4
